N-acetylglucosaminylphosphatidylinositol deacetylase activity
Rattus norvegicus, Gene Ontology annotations

Catalysis of the reaction: N-acetyl-D-glucosaminylphosphatidylinositol + H2O = D-glucosaminylphosphatidylinositol + acetate. This reaction is the second step of the biosynthesis of glycosylphosphatidylinositol (GPI), used to anchor various eukaryotic proteins to the cell-surface membrane.

Identifier: GO:0000225
Parent terms: is a hydrolase activity, acting on carbon-nitrogen (but not peptide) bonds, in linear amides; is a deacetylase activity
Aspect: molecular function
Evidence codes: IBA biological aspect of ancestor; IDA direct assay; IEA electronic annotation; ISO sequence orthology

Genes annotated directly (1):
- Pigl (phosphatidylinositol glycan anchor biosynthesis, class L): enables, IDA PMID:10085243; IEA; IBA; ISO
